# OTP (orthopedia homeobox)

Organism: Homo sapiens
Source: ChEA3 tissue library, colon
Content: genes co-expressed with the factor in samples of this tissue

Co-expressed genes (300):
DBX1, POU3F4, DBX2, NEUROG1, SLITRK2, IGDCC3, INA, PPP1R17, NCAN, HOXB1, CRABP1, NEUROD4, SLIT1, LRRN1, SPSB4, CFC1, RHBDL3, DPYSL5, LAMP5, RCOR2, GRIA2, CRMP1, CHRNA4, APC2, CDH20,
FAM181A, CCDC184, GDAP1L1, STMN2, CAMKV, NNAT, GPC2, CTNND2, P2RX3, NSG2, DPYSL4, ADGRA1, BSN, DLL3, KIF5C, IGFBPL1, TMEM151B, GNG3, NHLH1, FNDC5, CNTN2, DNER, SORCS3, PAX6, SYT2,
PRSS3P2, PCBP4, NKAIN1, PLPPR3, CELSR2, SCRT2, DRD2, ELAVL3, KIF5A, SCRT1, PCDH8, SEPTIN3, SALL2, ATP1A3, MAP6, ST8SIA2, SEMA5B, ASTN1, PHF21B, TMEM132B, CELF3, VANGL2, NCAM1, FGFBP3, FABP7,
RFX4, GREB1, DCX, WNT7A, KIF1A, EFNB3, MEX3A, MGAT5B, SOX3, HRH3, STMN4, BTBD17, APLP1, NPPB, LHX5, DCC, MYT1, ELAVL4, VSTM2L, TAGLN3, SBK1, MAP2, PIANP, CRB2, CACNG7,
TUBB2B, MSI1, TMEM196, NEFL, ARK2C, GAP43, HES5, NKAIN4, RAB6B, POU3F3, NEUROG2, ACTL6B, TTYH1, RGS8, FIMP1, HES3, IRX3, MAGEL2, FBLL1, IGLON5, ECEL1, NACAD, PRR36, C6orf118, LINGO1,
SRRM4, SYT4, PTPRZ1, KCNC1, TRAPPC13P1, SDK2, CFC1B, TLCD3B, ENO2, TUBA1A, GDF3, SEZ6L2, NES, SLC6A5, FAM131B, LRRC4B, IRX1, ZBTB12, RGMA, SLC32A1, RP11-216N14.5, CNTFR, MLLT11, BEX1, TAFA5,
POU3F2, UNCX, RP3-403A15.5, TMSB15A, BRSK1, MEGF10, CACNG4, RAB3C, ARHGAP33, SOX1, ZNF423, SLC1A2, RND2, PTPN5, SLC17A6, MSANTD3-TMEFF1, ARNT2, PNMA8A, HILPDA, LHX3, MAPK8IP2, RP11-344E13.1, SHISA7, SOX2, SNAP25,
CDH4, ST8SIA3, CERS1, MAGED4B, CADM4, CSPG5, ASIC4, SALL1, NREP, SV2A, ELAVL2, MACROH2A2, KLHDC8A, STOX2, PRSS1, FGF11, LLGL1, OLIG3, MEIS3, PAK5, SYT11, IGFBP2, PDZD4, TUBB4A, XKR7,
FAM219A, WNT7B, EFS, DISP3, CLDN18, TMEFF1, ADD2, LIN28B, MRPL9P1, SLITRK1, B4GALNT4, GAREM2, TUBB3, NTN1, PNMA2, NHLH2, PPFIA4, WASF3, CRYGC, GRIA1, PAX7, GPR173, KCNQ2, ROBO3, PTPRS,
HOXC10, HS6ST1, NEFM, GAL3ST3, CNIH2, CENPVL1, RP11-141O19.1, NEUROG3, BRSK2, PLEKHG4B, KIF3C, CELSR3, DLG4, OBSL1, VSTM2B, GPR50, IRX5, SLC6A8, TMEM132E, CDK5R1, RIMS3, ANKRD13B, NYAP1, CRYGFP, SRGAP3,
GRM2, FAM171A2, CRTAC1, PCDHB2, C14orf132, SCUBE2, CTNNA2, ASPNAT, INSM1, PKIA, HCN4, FEZ1, PRMT8, CARMIL3, PAX2, MAGED4, MAPT, LRRC55, PAX3, UBE2QL1, CASKIN1, ONECUT1, KIF21B, HIC2, ZMYM3,
ATCAY, PALM, NELL1, TUBB, PPM1E, FZD2, LBX1, SMARCA4, PTF1A, MARCKSL1, MTCL3, IGF2BP1, VXN, EBF3, SALL4, ARHGAP36, MAPK8IP1, CDKN1C, NLGN2, ELFN1, ZDHHC22, SOX11, NUDT10, KRT17, SLC18A3
